Organism: Homo sapiens
Source: Alliance of Genome Resources disease annotations
Evidence codes: IAGP association of genotype and phenotype

Associated genes (4):
- FCGR3A (Fc gamma receptor IIIa): implicated, IAGP PMID:22775462
- ITGA2 (integrin subunit alpha 2): implicated, IAGP
- ITGA2B (integrin subunit alpha 2b): implicated, IAGP
- ITGB3 (integrin subunit beta 3): implicated, IAGP

Disease: thrombocytopenia due to platelet alloimmunization
Identifier: DOID:1587
Synonyms: auto-immune thrombocytopenia; immune thrombocytopenia; thrombocytopenia due to immune destruction
Parent terms: is a thrombocytopenia
